Organism: Homo sapiens
Source: miEAA, miRTarBase mature

microRNAs (1):
- hsa-miR-149-5p

microRNA set: LGI2
